SK-MEL-2
Homo sapiens, Harmonizome dataset COSMIC Cell Line Gene CNV Profiles

Set type: cell line
Association: gene-cell line associations by copy number variation of gene across cell lines
Measurement: copy number variation by microarray

High copy number (57):
- SNU13 (small nuclear ribonucleoprotein 13)
- TEF (TEF transcription factor, PAR bZIP family member)
- NAGA (alpha-N-acetylgalactosaminidase)
- NDUFA6 (NADH:ubiquinone oxidoreductase subunit A6)
- SREBF2 (sterol regulatory element binding transcription factor 2)
- SMDT1 (single-pass membrane protein with aspartate rich tail 1)
- MEI1 (meiotic double-stranded break formation protein 1)
- PHF5A (PHD finger protein 5A)
- CENPM (centromere protein M)
- SEPTIN3 (septin 3)
- CHADL (chondroadherin like)
- CCDC134 (coiled-coil domain containing 134)
- L3MBTL2 (L3MBTL histone methyl-lysine binding protein 2)
- ZC3H7B (zinc finger CCCH-type containing 7B)
- DESI1 (desumoylating isopeptidase 1)
- SLC25A17 (solute carrier family 25 member 17)
- MIR4766 (microRNA 4766)
- TNFRSF13C (TNF receptor superfamily member 13C)
- ST13 (ST13 Hsp70 interacting protein)
- DNAJB7 (DnaJ heat shock protein family (Hsp40) member B7)
- CSDC2 (cold shock domain containing C2)
- C22orf46P (chromosome 22 open reading frame 46, pseudogene)
- SHISA8 (shisa family member 8)
- ACO2 (aconitase 2)
- PHETA2 (PH domain containing endocytic trafficking adaptor 2)
- XRCC6 (X-ray repair cross complementing 6)
- TOB2 (transducer of ERBB2, 2)
- SMIM45 (small integral membrane protein 45)
- MIR33A (microRNA 33a)
- RANGAP1 (Ran GTPase activating protein 1)
- PMM1 (phosphomannomutase 1)
- WBP2NL (WBP2 N-terminal like)
- POLR3H (RNA polymerase III subunit H)
- NDUFA6-DT (NDUFA6 divergent transcript)
- CYP2D6 (cytochrome P450 family 2 subfamily D member 6 (gene/pseudogene))
- SLCO2B1 (solute carrier organic anion transporter family member 2B1)
- OR2AT4 (olfactory receptor family 2 subfamily AT member 4)
- MIR3664 (microRNA 3664)
- SHANK2-AS3 (SHANK2 antisense RNA 3)
- TPCN2 (two pore segment channel 2)
- FADD (Fas associated via death domain)
- MIR548K (microRNA 548k)
- MYEOV (myeloma overexpressed)
- PPFIA1 (PPFI scaffold protein A1)
- FGF3 (fibroblast growth factor 3)
- CTTN (cortactin)
- ANO1 (anoctamin 1)
- FGF4 (fibroblast growth factor 4)
- FGF19 (fibroblast growth factor 19)
- CCND1 (cyclin D1)
- LTO1 (LTO1 maturation factor of ABCE1)
- MIR1281 (microRNA 1281)
- EP300 (EP300 lysine acetyltransferase)
- XPNPEP3 (X-prolyl aminopeptidase 3)
- RBX1 (ring-box 1)
- SHANK2-AS1 (SHANK2 antisense RNA 1)
- SHANK2 (SH3 and multiple ankyrin repeat domains 2)
